Gene set: roller WBPhenotype:0000645
Species: Caenorhabditis elegans
Database: WormEnrichr library RNAi Phenotypes WormBase 2018
Set type: genes associated with a phenotype

Genes (28):
taf-1 sptf-3 sqt-1 tac-1 wbp-11 gei-13 ifc-2 nol-16 hasp-2 let-502 mom-5 sma-1 dpy-8 ell-1 dpy-17 sqt-3 unc-23 cdk-2 nekl-2 dpy-13 nmy-1 lsm-6 egl-18 rol-3 elpc-2
dpy-3 tpst-1 ccr-4
